Transcription factor: ATAD3A (ATPase family AAA domain containing 3A)
Species: Homo sapiens
Database: TransmiR v3, ChIP-seq

Level 1: binding at a predicted promoter (6):
- hsa-mir-10396a
- hsa-mir-12136
- hsa-mir-1302-10
- hsa-mir-3648-2
- hsa-mir-4793
- hsa-mir-7-3

Level 2: binding at a promoter supported by high-throughput data (2):
hsa-mir-4485, hsa-mir-6859-3
